# PMC8226033-Table 8.XLSX-BP-Down-Unnamed 12

Organism: Homo sapiens
Source: Enrichr library Rummagene signatures
Set type: gene sets mined from supplementary tables of open-access papers
Resource: https://rummagene.com/

Labelled down (97):
ARL6IP1 RPL10A RPL11 RPL12 RPL13 RPL13A RPL14 RPL15 RPL17 RPL18 RPL18A RPL19 RPL21 RPL22 RPL23 RPL23A RPL24 RPL26 RPL26L1 RPL27 RPL27A RPL28 RPL29 RPL3 RPL30
RPL31 RPL32 RPL34 RPL35A RPL36 RPL36A RPL37 RPL37A RPL37AP8 RPL38 RPL39 RPL4 RPL5 RPL7 RPL7A RPL8 RPL9 RPLP0 RPLP0P6 RPLP1 RPLP2 RPS10 RPS11 RPS12 RPS13
RPS14 RPS15 RPS15A RPS16 RPS17 RPS18 RPS19 RPS2 RPS20 RPS21 RPS23 RPS24 RPS25 RPS26 RPS26P11 RPS27A RPS28 RPS29 RPS3 RPS3A RPS4X RPS5 RPS6 RPS7 RPS8
RPS9 RPSA RPSA2 SEC61A1 SEC61A2 SEC61B SEC62 SEC63 SRP14 SRP19 SRP54 SRP68 SRP72 SRP9 SRPRA SSR1 SSR2 SSR3 TRAM1 TRAM1L1 UBA52 ZFAND2B

Study: PMC8226033
